GO term: tetrahydrofolylpolyglutamate synthase activity
Species: Candida albicans SC5314
Database: Gene Ontology annotations
Description: Catalysis of the reaction: ATP + tetrahydrofolyl-(Glu)(n) + L-glutamate = ADP + phosphate + tetrahydrofolyl-(Glu)(n+1).
Identifier: GO:0004326
Synonyms: folylpolyglutamate synthase activity
Parent terms: is a acid-amino acid ligase activity
Aspect: molecular function
Evidence codes: IBA biological aspect of ancestor; IEA electronic annotation

Genes annotated directly (2):
- CAALFM_C701280CA (dihydrofolate synthase): enables, IEA; IBA
- CAALFM_C204380CA (tetrahydrofolate synthase): enables, IBA
